# Abnormal Cervical Vertebrae Morphology MP:0003048

Organism: Mus musculus
Source: Enrichr library MGI Mammalian Phenotype Level 4 2024
Set type: genes associated with a phenotype
Resource: http://www.informatics.jax.org/

Genes (52):
Acvr1, Bmp5, Cacna1s, Dll3, Dmrt2, Fgfr3, Fgfrl1, Foxc1, Gdf11, Hoxa3, Hoxa4, Hoxa5, Hoxa6, Hoxb4, Hoxd1, Hoxd3, Hoxd4, Hyal2, Idua, Kat6a, Kmt2a, Tbx1, Ltbp3, Mbtd1, Mesp2,
Mllt3, Msgn1, Myf5, Myf6, Nell1, Nkx3-2, Pax1, Pdgfra, Pgap4, Pkdcc, Polb, Psip1, Rai1, Rara, Rarg, Ripply1, Rpl38, Ski, Sox5, T, Tasp1, Tbx15, Tbx6, Twsg1, Wbp11,
Wfikkn1, Wnt3a
